Transcription factor: PAX6 (paired box 6)
Species: Homo sapiens
Database: ChEA3 tissue library, pancreas
Content: genes co-expressed with the factor in samples of this tissue

Co-expressed genes (300):
RTN1, MEIS2, HS6ST3, ISL1, STXBP1, TMOD2, ST8SIA3, SYT7, AP3B2, UNC79, SCG3, PAK3, NFASC, GAD2, GRM4, CACNA1D, SYN1, MYO3A, UNC13A, UBE2QL1, ELAPOR1, EPB41L3, GNAO1, PGR, MTMR7,
GRIA2, KLHL42, UCN3, VPS37A, CACNA2D2, LONRF2, INA, FAR2P2, PLAGL1, RUNDC3A, GNG4, SLC25A53, RGS7, DIP2C, SNAP91, CAMK2B, MAP6, MAN1C1, CDK5R2, GCH1, MAFB, NOL4, MYT1, BSN, GGA2,
ANKH, RAB3C, PARM1, VWA5A, KCNMA1, CSRNP3, GABRB3, GRIA3, PLCXD3, KIAA0319, SCN3B, CALM1, ABCC8, NEURL1, SNAP25, FMN2, PCSK2, ENAM, NRCAM, FAM222A, ELAVL4, WNT4, TMEM178B, NAV1, RGS9,
RASGRF1, NMNAT2, RALGPS1, ETV1, MAPK10, CYP4V2, EPM2AIP1, KIF5C, PDE3B, APH1B, TSHZ1, VAMP2, C14orf132, TMEM196, KIF5A, IQSEC3, RAB3B, SLC4A8, PTPRN2, TERF2IP, ST18, TMOD1, KCNK3, CHST9, CRMP1,
PTPRN, ARMCX4, ENPP2, PAPSS2, MXRA7, CEP126, TCEAL2, RCAN2, IDS, SLC8A2, RCAN3, KCNK16, SESN1, KCNC1, PDE4DIP, LINGO2, TMEM179, GALNT8, SLC7A2, PDE8B, GNAI1, LDLRAP1, FRRS1L, ICA1L, MICU3,
MAP2, CACNB2, HCFC2, NCAM1, CTA-246H3.8, ESRRG, FGF12, HMGCLL1, SEPTIN3, GDAP1, TMEM59, ADCY1, CPNE4, SH3GL2, ATP9A, HOOK1, UCHL1, ARFGEF3, SNX29, MTUS2, ZCCHC18, TM2D3, INSM1, STMN2, HTR1F,
PBX3, A1CF, DOCK3, SCG2, SYT17, PPP1R1A, DACH1, SERTM1, BACE1, CTA-246H3.11, SPTBN4, SEZ6, RIC3, FOXP2, TMEM63C, CELF3, GCK, KCNJ11, NRXN1, ELL2, DIRAS2, ACVR1C, CNRIP1, NLGN1, UBXN4,
ABCA5, RGS17, PGBD5, SCGN, PLPP5, SLC25A27, TOX, DUSP26, SMARCA2, MARK1, TMEM236, ZSWIM5, SLC29A4, CERKL, KCNJ6, SIK2, JAKMIP2, SLC16A9, KCND3, APC, CD200, FFAR1, CD99, AC026369.1, KIF3A,
SYT11, SLC4A10, SDK1, MAGI2, SGSM1, SEC11C, ERO1B, CERK, TXNDC11, AKAP11, BEX1, SPTB, GPX3, SLC6A4, ATP6V0A1, FNDC3A, PCDHA5, SLC7A8, CPLX2, NEUROD1, SLC30A8, SEMA6D, CREB3L2, KLHDC8A, FAP,
GPR135, IRX2, CHRNB2, TBC1D30, PEG3, LRRC4, CADPS, TRIM9, MAPRE3, ATP6V1B2, ANKRD65, TUNAR, RASD1, VSTM2A, TMED8, VWA7, KL, CIROZ, STXBP5L, RAP1GAP2, ETFDH, DLG2, TUSC3, PHYHIPL, MAP1B,
APLP1, BEX2, TRIM2, KCNMB2, MYEF2, ARHGEF9, NKX6-1, NKX2-2, CD46, KCNH2, STX1A, SYBU, SIM1, TMEM176A, GSTM3P1, PREPL, FAM135A, SOX5, FAM174B, TTC8, GNAS, CNTN1, PNMA2, MIA2, CCDC184,
CPO, MAP3K15, RAB9B, WDFY3, RPH3AL, TTC39A, FOXO1, QPCT, PLPPR4, SVIP, MAPK8IP2, RADX, VLDLR, TAPT1, SLC25A34, VWDE, SGCB, CDH22, NR3C2, ACTL6B, PCLO, SCN8A, SLC35F3, CR392000.1, SGCE
